Gene list: FOXA1 (part 2 of 4)
Species: Homo sapiens
Database: Harmonizome dataset ENCODE Transcription Factor Targets
Description: forkhead box A1. This gene encodes a member of the forkhead class of DNA-binding proteins. These hepatocyte nuclear factors are transcriptional activators for liver-specific transcripts such as albumin and transthyretin, and they also interact with chromatin. Similar family members in mice have roles in the regulation of metabolism and in the differentiation of the pancreas and liver. [provided by RefSeq, Jul 2008] (NCBI Entrez Gene Database, 3169)
Link: http://www.ncbi.nlm.nih.gov/gene/3169
Set type: transcription factor
Association: target gene-transcription factor associations by binding of transcription factor near transcription start site of gene
Measurement: transcription factor DNA-binding by ChIP-seq

Genes, continued:
EPB41L2, EPB41L4A, EPB41L4A-AS1, EPB41L4B, EPB41L5, EPB42, EPC1, EPC2, EPCAM, EPCIP-AS1, EPG5, EPGN, EPHA1, EPHA4, EPHA5, EPHB1, EPHB2, EPHB3, EPHB6, EPHX1, EPHX2, EPM2A, EPM2AIP1, EPN1, EPN2,
EPN3, EPO, EPOP, EPOR, EPPK1, EPRS1, EPS15, EPS8, EPS8L2, ERAL1, ERAP1, ERBB2, ERBB3, ERBB4, ERBIN, ERC1, ERCC1, ERCC2, ERCC3, ERCC5, ERCC6, ERCC6L2, ERCC6L2-AS1, ERCC8, ERG,
ERG28, ERGIC1, ERGIC2, ERH, ERI1, ERI2, ERI3, ERICH1, ERICH6, ERLEC1, ERLIN1, ERLIN2, ERLN, ERMARD, ERN1, ERO1A, ERO1B, ERP29, ERP44, ERRFI1, ESAM, ESCO1, ESCO2, ESF1, ESPL1,
ESR1, ESR2, ESRP1, ESRP2, ESS2, ESYT1, ESYT2, ESYT3, ETAA1, ETF1, ETFA, ETFB, ETFBKMT, ETFDH, ETFRF1, ETHE1, ETNK1, ETV1, ETV2, ETV3, ETV4, ETV5, ETV6, ETV7, EVA1A,
EVA1B, EVC, EVC2, EVI2A, EVI5L, EVPL, EVPLL, EWSR1, EXD1, EXD2, EXD3, EXO1, EXO5, EXOC1, EXOC2, EXOC3, EXOC3-AS1, EXOC3L1, EXOC3L4, EXOC4, EXOC5, EXOC6B, EXOC7, EXOG, EXOSC1,
EXOSC10, EXOSC2, EXOSC3, EXOSC4, EXOSC5, EXOSC6, EXOSC7, EXOSC8, EXOSC9, EXPH5, EXT1, EXT2, EXTL2, EXTL3, EYA2, EYA3, EYS, EZH1, EZR, F10, F11, F11R, F12, F13B, F2,
F2RL1, F3, F5, F7, FA2H, FAABTP, FAAH, FAAH2, FAAP20, FAAP24, FABP1, FABP5, FABP5P3, FADD, FADS1, FADS3, FAF1, FAHD1, FAIM, FAM110A, FAM110B, FAM110C, FAM111A, FAM114A1, FAM114A2,
FAM117A, FAM117B, FAM120A, FAM120AOS, FAM120B, FAM131A, FAM131B, FAM131C, FAM135A, FAM138A, FAM138B, FAM138C, FAM138D, FAM138E, FAM138F, FAM13B, FAM13C, FAM149B1, FAM151B, FAM156A, FAM161A, FAM161B, FAM162A, FAM167A, FAM168A,
FAM168B, FAM169A, FAM174B, FAM174C, FAM177A1, FAM184A, FAM185A, FAM186A, FAM187B, FAM193B, FAM194C, FAM201A, FAM20B, FAM20C, FAM216A, FAM217B, FAM220A, FAM221A, FAM221B, FAM222A, FAM227B, FAM229B, FAM234A, FAM241A, FAM241B,
FAM24A, FAM24B, FAM24B-CUZD1, FAM27B, FAM27C, FAM32A, FAM43A, FAM47E-STBD1, FAM50B, FAM53B, FAM53C, FAM66A, FAM66B, FAM66C, FAM66D, FAM66E, FAM74A1, FAM74A3, FAM74A4, FAM76A, FAM76B, FAM81B, FAM86B1, FAM86B2, FAM86C1P,
FAM86C2P, FAM86DP, FAM86EP, FAM86FP, FAM86HP, FAM89B, FAM8A1, FAM91A1, FAN1, FANCA, FANCC, FANCD2, FANCE, FANCF, FANCI, FANCL, FANCM, FARP1, FARP2, FARS2, FARSB, FAS, FAS-AS1, FASLG, FASN,
FASTK, FASTKD1, FASTKD4, FASTKD5, FAT1, FAT2, FAT4, FAU, FBF1, FBH1, FBL, FBLN1, FBP1, FBRSL1, FBXL14, FBXL15, FBXL17, FBXL18, FBXL19, FBXL19-AS1, FBXL20, FBXL3, FBXL4, FBXL6, FBXL7,
FBXL8, FBXL9P, FBXO10, FBXO11, FBXO15, FBXO16, FBXO17, FBXO21, FBXO22, FBXO24, FBXO25, FBXO27, FBXO28, FBXO3, FBXO30, FBXO31, FBXO32, FBXO33, FBXO34, FBXO36, FBXO38, FBXO4, FBXO40, FBXO42, FBXO45,
FBXO48, FBXO7, FBXO8, FBXO9, FBXW10, FBXW10B, FBXW11, FBXW2, FBXW5, FBXW8, FCF1, FCGBP, FCGR2A, FCHO1, FCHO2, FCHSD2, FCN3, FCRLB, FCSK, FDCSP, FDFT1, FDPS, FDX2, FDXACB1, FDXR,
FECH, FEM1A, FEM1B, FEM1C, FER, FERMT1, FERRY3, FEZF1, FFAR1, FFAR3, FGA, FGB, FGD1, FGD3, FGD4, FGD6, FGF1, FGF12, FGF18, FGF20, FGF21, FGF22, FGF5, FGF8, FGF9,
FGFBP3, FGFR1, FGFR1OP2, FGFR2, FGFR3, FGFR4, FGFRL1, FGG, FGGY, FGL1, FGL2, FH, FHIP1A, FHIP1B, FHIP2A, FHIT, FHOD1, FIBP, FICD, FIGN, FIGNL1, FILIP1, FILIP1L, FIMP1, FIP1L1,
FIS1, FITM1, FITM2, FIZ1, FKBP10, FKBP14, FKBP15, FKBP1A, FKBP1A-SDCBP2, FKBP1B, FKBP2, FKBP3, FKBP4, FKBP5, FKBP7, FKBPL, FKTN, FLACC1, FLCN, FLII, FLJ12825, FLJ13224, FLJ21408, FLJ33534, FLJ37035,
FLJ37201, FLJ39080, FLJ42351, FLJ42393, FLJ46066, FLNB, FLNC, FLOT2, FLRT2, FLRT3, FLT4, FLVCR1, FLVCR1-DT, FLYWCH1, FLYWCH2, FMC1, FMN1, FMNL2, FMNL3, FMO4, FMO5, FMOD, FMR1, FMR1-AS1, FN1,
FN3KRP, FNBP1L, FNBP4, FNDC3B, FNDC4, FNDC8, FNIP1, FNIP2, FNTA, FNTB, FOCAD, FOS, FOSB, FOSL1, FOSL2, FOXA1, FOXA2, FOXD3, FOXF1, FOXH1, FOXJ1, FOXJ3, FOXK1, FOXK2, FOXM1,
FOXN1, FOXN2, FOXN3, FOXN4, FOXO1, FOXO3, FOXO4, FOXP1, FOXP2, FOXQ1, FOXRED1, FPGS, FPGT, FPGT-TNNI3K, FRA10AC1, FRAS1, FRAT1, FRAT2, FREM1, FREM2, FRG1, FRG1BP, FRK, FRMD1, FRMD6-AS1,
FRMPD2, FRRS1, FRRS1L, FRS2, FRS3, FRY, FRYL, FSAF1, FSCN1, FSIP1, FST, FSTL3, FTCD, FTCDNL1, FTH1, FTL, FTO, FTSJ1, FTSJ3, FTX, FUBP1, FUBP3, FUCA1, FUNDC1, FUNDC2,
FUOM, FUS, FUT2, FUT2BP, FUT4, FUT5, FUT6, FUT8, FUZ, FXN, FXR1, FXYD1, FXYD3, FXYD5, FXYD6, FXYD6-FXYD2, FYB2, FYCO1, FYRD1, FYTTD1, FZD1, FZD2, FZD3, FZD4, FZD5,
FZR1, G0S2, G2E3, G3BP1, G3BP2, G6PC1, G6PC3, GAA, GAB1, GAB2, GABARAP, GABARAPL1, GABPA, GABPB1, GABPB1-IT1, GABPB2, GABRG2, GADD45A, GADD45B, GADD45G, GADD45GIP1, GADL1, GAL, GAL3ST4, GALC,
GALE, GALK2, GALM, GALNS, GALNT10, GALNT11, GALNT12, GALNT18, GALNT2, GALNT3, GALNT4, GALNT7, GALP, GALT, GAMT, GAN, GANAB, GANC, GAPDHS, GAPVD1, GAR1, GAREM1, GARRE1, GARS1, GART,
GAS2, GAS2L3, GAS5, GASK1A, GASK1B, GAST, GATA3, GATA4, GATA6, GATAD1, GATAD2B, GATB, GATC, GATD3, GBA1, GBA1LP, GBA2, GBA3, GBE1, GBF1, GBP1P1, GBP3, GCAT, GCC2, GCDH,
GCGR, GCH1, GCHFR, GCKR, GCLC, GCLM, GCN1, GCNT2, GCNT3, GCOM1, GCSH, GDAP1, GDAP2, GDE1, GDF15, GDF5, GDF7, GDF9, GDI2, GDNF, GDPD1, GDPD5, GDPGP1, GEM, GEMIN2,
GEMIN5, GEMIN7, GEMIN8, GEMIN8P4, GET3, GET4, GFER, GFM1, GFM2, GFRA3, GGA1, GGA2, GGA3, GGCT, GGCX, GGH, GGNBP2, GGPS1, GGT5, GGT6, GGT7, GGTA1P, GGTLC1, GH1, GHDC,
GHITM, GHR, GHRL, GHRLOS, GID4, GID8, GIMAP5, GIN1, GINM1, GINS2, GINS3, GINS4, GIPC1, GIPC2, GIPR, GIT2, GJA10, GJB1, GJC3, GJD2, GJD3, GK5, GKAP1, GLA, GLB1,
GLCCI1, GLCE, GLDC, GLE1, GLG1, GLI1, GLI3, GLI4, GLIPR1L1, GLIPR1L2, GLIS2, GLO1, GLOD4, GLOD5, GLRA1, GLRB, GLRX, GLRX2, GLRX5, GLS, GLT8D1, GLT8D2, GLTP, GLTPD2, GLUD1,
GLUL, GLYATL1, GLYR1, GM2A, GMDS, GMEB2, GMFB, GMNC, GMNN, GMPPB, GMPR, GMPS, GNA11, GNA12, GNA13, GNAI2, GNAL, GNAQ, GNB1, GNB1L, GNB2, GNB4, GNE, GNG10, GNG12,
GNG4, GNG5, GNG7, GNL3, GNL3L, GNMT, GNPAT, GNPDA1, GNPNAT1, GNPTAB, GNPTG, GNRH2, GNRHR2, GNS, GOLGA1, GOLGA2, GOLGA2P5, GOLGA4, GOLGA5, GOLGA6A, GOLGA6B, GOLGA6C, GOLGA6D, GOLGA6L10, GOLGA6L5P,
GOLGA6L9, GOLGA7, GOLGA7B, GOLGA8A, GOLGA8B, GOLGB1, GOLIM4, GOLM1, GOLM2, GOLPH3, GOLPH3L, GOLT1A, GOLT1B, GON4L, GON7, GOPC, GORAB, GORASP1, GORASP2, GOSR1, GOT1, GOT2, GP2, GP9, GPAM,
GPAT2, GPAT4, GPATCH11, GPATCH2, GPATCH8, GPBP1, GPBP1L1, GPC1, GPC3, GPC6, GPCPD1, GPD1, GPD1L, GPD2, GPHN, GPHRA, GPHRB, GPKOW, GPN1, GPN3, GPR107, GPR108, GPR119, GPR135, GPR137B,
GPR137C, GPR148, GPR150, GPR155, GPR156, GPR158, GPR160, GPR176, GPR180, GPR19, GPR34, GPR35, GPR37, GPR37L1, GPR39, GPR83, GPRC5A, GPRC5B, GPRC5C, GPS1, GPS2, GPSM2, GPT, GPT2, GPX2,
GPX4, GPX8, GRAMD1C, GRAMD2A, GRB10, GRB14, GRB2, GRB7, GREB1, GREB1L, GRHL1, GRHL2, GRHL3, GRHPR, GRIA4, GRIK1, GRIPAP1, GRK2, GRK3, GRK4, GRK5, GRK6, GRM5, GRN, GRPEL1,
GRPEL2, GRPR, GSC, GSDMB, GSDMC, GSDMD, GSE1, GSG1, GSK3A, GSK3B, GSN, GSPT1, GSR, GSTA2, GSTA4, GSTA7P, GSTCD, GSTO1, GSTP1, GSX1, GTF2A1, GTF2A2, GTF2B, GTF2E1, GTF2E2,
GTF2H1, GTF2H2, GTF2H2B, GTF2H2C, GTF2H2C_2, GTF2H3, GTF2I, GTF2IP1, GTF2IRD1, GTF2IRD2, GTF2IRD2B, GTF3A, GTF3C1, GTF3C2, GTF3C3, GTF3C4, GTPBP1, GTPBP10, GTPBP2, GTPBP3, GTPBP4, GTPBP8, GTSE1, GTSE1-DT, GTSF1L,
GUCA2A, GUCA2B, GUCD1, GUCY2EP, GUF1, GUK1, GULP1, GUSB, GUSBP1, GUSBP15, GUSBP2, GUSBP3, GUSBP4, GXYLT1, GYG1, GYG2, GYS1, GZF1, H1-0, H1-10, H1-10-AS1, H1-2, H1-3, H1-4, H2AC11,
H2AC12, H2AC13, H2AC14, H2AC15, H2AC16, H2AC17, H2AC18, H2AC19, H2AC20, H2AC21, H2AC25, H2AC2P, H2AC4, H2AC6, H2AC7, H2AC8, H2AX, H2AZ1, H2AZ2, H2BC11, H2BC12, H2BC13, H2BC14, H2BC15, H2BC17,
H2BC18, H2BC20P, H2BC21, H2BC26, H2BC3, H2BC4, H2BC5, H2BC6, H2BC7, H2BC8, H2BC9, H3-3A, H3-3B, H3-4, H3C1, H3C10, H3C11, H3C12, H3C13, H3C14, H3C15, H3C2, H3C3, H3C4, H3C7,
H3P6, H4C1, H4C11, H4C12, H4C13, H4C14, H4C15, H4C16, H4C2, H4C3, H4C4, H4C5, H4C8, H6PD, HAAO, HABP2, HACD1, HACD2, HACD3, HACD4, HACE1, HACL1, HADH, HAGH, HAGHL,
HAL, HAP1, HAPLN1, HAPLN2, HAPLN3, HAPSTR1, HARBI1, HARS1, HARS2, HAS1, HAS2, HAS3, HASPIN, HAT1, HAUS1, HAUS3, HAUS6, HAUS8, HAVCR1, HAVCR2, HAX1, HBA1, HBEGF, HBP1, HBQ1,
HBS1L, HCAR1, HCAR2, HCAR3, HCCAT5, HCFC1, HCFC1R1, HCFC2, HCG11, HCG18, HCG25, HCN3, HDAC1, HDAC11, HDAC2, HDAC3, HDAC4, HDAC5, HDAC7, HDDC2, HDGF, HDGFL2, HDHD2, HDHD5-AS1, HDIP1,
HDLBP, HEATR1, HEATR5A, HEATR5B, HEATR6, HEBP2, HECTD1, HECTD2, HECTD3, HECTD4, HEG1, HELB, HELQ, HELZ, HELZ2, HEMK1, HEPACAM, HEPACAM2, HERC1, HERC2, HERC2P2, HERC2P3, HERC3, HERC5, HERPUD1,
HERPUD2, HES1, HES3, HES4, HES5, HES6, HEXB, HEXD, HEXIM1, HEXIM2, HEY1, HFE, HGC6.3, HGD, HGFAC, HGS, HGSNAT, HHAT, HHATL, HHEX, HHIPL2, HIBADH, HIBCH, HIC2, HID1,
HIF1A, HIF1A-AS2, HIF1AN, HIGD1A, HIGD2A, HIGD2B, HILPDA, HINT2, HINT3, HIP1R, HIPK1, HIPK3, HIRA, HIRIP3, HIVEP1, HIVEP2, HIVEP3, HJURP, HJV, HLCS, HLF, HLTF, HM13, HMBOX1, HMBS,
HMCES, HMCN1, HMG20B, HMGA1P7, HMGA2, HMGB1, HMGB2, HMGCL, HMGCR, HMGCS1, HMGCS2, HMGN1, HMGN2, HMGN3, HMGN4, HMGXB3, HMGXB4, HMMR, HMOX1, HMOX2, HNF1A, HNF1A-AS1, HNF4A, HNMT, HNRNPA0,
HNRNPA1, HNRNPA1P10, HNRNPA2B1, HNRNPA3, HNRNPAB, HNRNPC, HNRNPD, HNRNPDL, HNRNPF, HNRNPH1, HNRNPH2, HNRNPH3, HNRNPK, HNRNPL, HNRNPLL, HNRNPM, HNRNPR, HNRNPU, HNRNPUL1, HNRNPUL2, HNRNPUL2-BSCL2, HOATZ, HOMER1, HOMEZ, HOOK1,
HOOK2, HOOK3, HOPX, HOTAIR, HOTTIP, HOXA11, HOXA13, HOXB2, HOXB3, HOXB5, HOXB6, HOXB7, HOXC10, HOXC11, HOXC12, HOXC13, HOXC4, HOXC5, HOXC6, HOXC9, HOXD1, HOXD12, HP, HP1BP3, HPCAL1,
HPCAL4, HPD, HPGDS, HPN, HPR, HPS3, HPS4, HPS5, HPS6, HPX, HR, HRAS, HRCT1, HRG, HRK, HS1BP3, HS2ST1, HS3ST3B1, HS6ST1, HS6ST3, HSD11B1L, HSD17B1, HSD17B10, HSD17B11, HSD17B12,
HSD17B2, HSD17B4, HSD17B6, HSD17B7, HSD17B7P2, HSD3B7, HSDL1, HSDL2, HSF1, HSF2BP, HSF4, HSP90AA1, HSP90AB1, HSP90B1, HSPA14, HSPA1L, HSPA2, HSPA4, HSPA5, HSPA8, HSPA9, HSPB1, HSPB2, HSPB2-C11orf52, HSPB3,
HSPB6, HSPB8, HSPBAP1, HSPD1, HSPE1, HSPE1-MOB4, HSPG2, HSPH1, HTATSF1, HTR1E, HTR2B, HTR3B, HTR5A, HTRA2, HTT, HTT-AS, HULC, HUNK, HUS1, HYAL2, HYAL3, HYAL4, HYCC1, HYCC2, HYDIN,
HYI, HYKK, HYOU1, HYPK, IARS1, IARS2, IBA57, IBTK, ICA1, ICAM1, ICAM5, ICE1, ICE2, ICMT, ID1, ID2, ID3, ID4, IDE, IDH1, IDH2, IDH3A, IDH3B, IDI1, IDNK,
IDS, IDUA, IER2, IER3, IER3IP1, IER5, IER5L, IFI27L1, IFI27L2, IFI35, IFI44L, IFI6, IFIT1, IFIT2, IFIT3, IFIT5, IFITM10, IFITM2, IFNAR1, IFNGR1, IFNGR2, IFNK, IFNLR1, IFRD1, IFT122,
IFT140, IFT172, IFT20, IFT22, IFT38, IFT43, IFT46, IFT52, IFT54, IFT56, IFT74, IFT80, IFTAP, IGBP1, IGF1, IGF1R, IGF2BP1, IGF2BP2, IGF2BP3, IGFALS, IGFBP1, IGFBP3, IGFBP4, IGFBP5, IGFBP6,
IGFBPL1, IGFL4, IGFLR1, IGHMBP2, IGIP, IGSF1, IGSF23, IGSF3, IGSF9, IGSF9B, IHH, IK, IKBIP, IKBKB, IKBKE, IKBKG, IKZF2, IKZF3, IKZF5, IL11RA, IL12A, IL13RA1, IL13RA2, IL17D, IL17F,
IL17RA, IL17RB, IL17RC, IL17RE, IL18, IL18R1, IL1R1, IL1RAP, IL20, IL20RA, IL20RB, IL22RA1, IL22RA2, IL24, IL26, IL27, IL31, IL3RA, IL4, IL4I1, IL4R, IL6, IL6R, IL6ST, ILF2,
ILF3, ILK, IMMP1L, IMMP2L, IMMT, IMP3, IMP4, IMPA2, IMPDH1, IMPDH2, INAVA, INE2, INF2, ING1, ING2, ING3, ING4, ING5, INHA, INHBB, INHBC, INHBE, INIP, INKA1, INKA2,
INMT, INMT-MINDY4, INO80, INO80B, INO80B-WBP1, INO80C, INO80D, INO80E, INPP1, INPP4A, INPP4B, INPP5A, INPP5D, INPP5K, INPPL1, INSIG1, INSIG2, INSL4, INSM1, INSM2, INSR, INSYN2B, INTS1, INTS10, INTS12,
INTS13, INTS14, INTS15, INTS2, INTS3, INTS4, INTS5, INTS6, INTS7, INTS9, INTU, INVS, IP6K1, IPMK, IPO11, IPO13, IPO4, IPO7, IPO8, IPO9, IPPK, IQCE, IQCH, IQCK, IQGAP2,
IQGAP3, IQSEC3, IQUB, IRAG1-AS1, IRAK1BP1, IRAK4, IREB2, IRF1, IRF2, IRF2BP1, IRF2BP2, IRF2BPL, IRF5, IRF6, IRF8, IRF9, IRGM, IRS1, IRS2, IRX2, IRX2-DT, IRX3, IRX5, ISCA1, ISCA2,
ISCU, ISG20, ISG20L2, ISL2, ISLR2, ISM1, ISM2, ISOC1, ISOC2, IST1, ISX, ISY1, ISY1-RAB43, ITFG1, ITFG2, ITGA1, ITGA10, ITGA2, ITGA6, ITGA9, ITGAE, ITGB1, ITGB1BP2, ITGB2, ITGB3,
ITGB3BP, ITGB4, ITGB5, ITGB6, ITGB8, ITIH1, ITIH2, ITIH3, ITM2B, ITPA, ITPKB, ITPKC, ITPR1, ITPR2, ITPR3, ITPRID2, ITPRIPL2, ITSN1, ITSN2, IVL, IVNS1ABP, IWS1, IYD, IZUMO1R, IZUMO4,
JADE1, JADE2, JADE3, JAG1, JAG2, JAGN1, JAKMIP1, JAKMIP3, JAM3, JARID2, JCAD, JDP2, JHY, JKAMP, JMJD1C, JMJD4, JMJD6, JMJD7, JMJD7-PLA2G4B, JMY, JPH1, JPH2, JPH4, JPT2, JPX,
JRK, JRKL, JTB, JUN, JUNB, JUND, JUP, KAAG1, KANK4, KANSL1L, KANSL3, KARS1, KAT2B, KAT5, KAT6A, KAT6B, KAT7, KAT8, KATNA1, KATNAL2, KATNB1, KATNBL1, KATNIP, KAZALD1, KBTBD2,
KBTBD3, KBTBD4, KBTBD6, KBTBD7, KCMF1, KCNA2, KCNAB2, KCNB1, KCND3, KCNE3, KCNG3, KCNH1, KCNH4, KCNH6, KCNH8, KCNJ13, KCNJ16, KCNJ5-AS1, KCNJ9, KCNK15, KCNK7, KCNMA1, KCNN3, KCNQ1OT1, KCNRG,
KCNS3, KCNT2, KCTD11, KCTD14, KCTD16, KCTD18, KCTD2, KCTD20, KCTD21, KCTD3, KCTD5, KCTD6, KCTD7, KCTD9, KDELR2, KDF1, KDM1A, KDM1B, KDM2A, KDM2B, KDM3A, KDM3B, KDM4B, KDM4C, KDM5A,
KDM5B, KDM5C, KDM5D, KDM6A, KDM7A, KDM8, KDSR, KEAP1, KHDC4, KHK, KHNYN, KHSRP, KIAA0040, KIAA0232, KIAA0319L, KIAA0408, KIAA0513, KIAA0586, KIAA0825, KIAA0930, KIAA1143, KIAA1191, KIAA1328, KIAA1586, KIAA1958,
KIAA2013, KIDINS220, KIF11, KIF12, KIF13B, KIF15, KIF16B, KIF18A, KIF1B, KIF20A, KIF20B, KIF21A, KIF22, KIF23, KIF24, KIF25, KIF26A, KIF26B, KIF27, KIF2A, KIF2C, KIF3B, KIF5C, KIF9, KIFAP3,
KIFBP, KIFC2, KIFC3, KIN, KIR3DX1, KISS1, KITLG, KIZ, KL, KLB, KLC1, KLC2, KLC4, KLF10, KLF11, KLF12, KLF13, KLF15, KLF17, KLF2, KLF3, KLF4, KLF5, KLF6, KLF7,
KLF9, KLHDC10, KLHDC2, KLHDC3, KLHDC4, KLHDC7A, KLHDC8A, KLHDC8B, KLHDC9, KLHL11, KLHL12, KLHL15, KLHL17, KLHL18, KLHL20, KLHL21, KLHL23, KLHL24, KLHL27, KLHL28, KLHL32, KLHL35, KLHL36, KLHL38, KLHL4,
KLHL40, KLHL41, KLHL42, KLHL5, KLHL7, KLKB1, KLLN, KLRC2, KLRC3, KLRF2, KMO, KMT2A, KMT2C, KMT2D, KMT2E, KMT5A, KMT5B, KMT5C, KNCN, KNG1, KNL1, KNOP1, KNSTRN, KNTC1, KPNA1,
KPNA2, KPNA3, KPNA4, KPNA6, KPNA7, KPNB1, KRABD1, KRABD4, KRAS, KREMEN1, KRI1, KRR1, KRT13, KRT17, KRT18, KRT19, KRT19P2, KRT23, KRT24, KRT3, KRT4, KRT40, KRT7, KRT8, KRT80,
KRTAP10-4, KRTAP10-6, KRTAP10-7, KRTAP2-1, KRTAP2-2, KRTAP3-1, KRTAP3-2, KRTAP4-8, KRTAP5-10, KRTAP5-11, KRTAP5-6, KRTAP5-7, KRTCAP2, KTN1, KTN1-AS1, KXD1, KYAT1, KYAT3, KYNU, L2HGDH, L3HYPDH, L3MBTL1, L3MBTL2, LACRT, LACTB2,
LAGE3, LAMA5, LAMB2, LAMB3, LAMP1, LAMTOR1, LAMTOR2, LAMTOR5, LANCL2, LAP3, LAPTM4A, LAPTM4B, LARGE1, LARGE2, LARP1, LARP1B, LARP4, LARP7, LARS1, LARS2, LAS1L, LASP1, LATS1, LATS2, LAYN,
LBX2, LCA5L, LCAT, LCK, LCLAT1, LCMT1, LCMT2, LCN12, LCOR, LCORL, LDAF1, LDB1, LDHA, LDHD, LDLR, LDLRAD1, LDLRAD3, LDLRAD4, LDOC1, LEAP2, LEFTY1, LEKR1, LEMD1, LEMD2, LEMD3,
LENG1, LENG8, LENG9, LEO1, LEPROTL1, LETM2, LETMD1, LFNG, LGALS17A, LGALS3, LGALS8, LGALS8-AS1, LGI1, LGI4, LGMN, LGR4, LGR5, LHFPL1, LHFPL4, LHX2, LHX4, LHX6, LIAS, LIAT1, LIFR,
LIG3, LIG4, LIM2, LIMA1, LIMK2, LIMS1, LIMS3, LIMS3-LOC440895, LIMS4, LIN28A, LIN28B, LIN37, LIN52, LIN54, LIN7A, LIN7B, LIN7C, LIN9, LINC00111, LINC00112, LINC00115, LINC00159, LINC00161, LINC00173, LINC00189,
LINC00222, LINC00235, LINC00239, LINC00240, LINC00242, LINC00254, LINC00261, LINC00265, LINC00272, LINC00273, LINC00303, LINC00313, LINC00323, LINC00339, LINC00347, LINC00426, LINC00460, LINC00466, LINC00467, LINC00469, LINC00471, LINC00472, LINC00474, LINC00475, LINC00479,
LINC00482, LINC00511, LINC00518, LINC00520, LINC00589, LINC00597, LINC00652, LINC00852, LINC00862, LINC01011, LINC01465, LINC01547, LINC01549, LINC01551, LINC01554, LINC01555, LINC01599, LINC01600, LINC01621, LINC01816, LINC02693, LINC02716, LINC02870, LINC02875, LINC02908,
LINC02913, LINC03040, LINC03042, LINC03124, LIPA, LIPC, LIPH, LIPM, LIPT1, LIPT2, LIX1, LIX1L, LLGL2, LMAN2, LMAN2L, LMBR1L, LMBRD1, LMBRD2, LMCD1, LMLN, LMNA, LMNB1, LMNB2, LMO1, LMO3,
LMO4, LMOD1, LMTK1, LMTK2, LMX1B, LNP1, LNPEP, LNPK, LNX1, LNX2, LOC100093631, LOC100128164, LOC100128288, LOC100128361, LOC100128531, LOC100128714, LOC100128993, LOC100129027, LOC100129046, LOC100129518, LOC100129917, LOC100129931, LOC100130093, LOC100130264, LOC100130301,
LOC100130451, LOC100130691, LOC100130880, LOC100130950, LOC100130987, LOC100131257, LOC100131496, LOC100131655, LOC100132111, LOC100132146, LOC100132352, LOC100132356, LOC100132781, LOC100133091, LOC100133286, LOC100133315, LOC100134368, LOC100134868, LOC100190940, LOC100190986, LOC100268168, LOC100270746, LOC100270804, LOC100272217, LOC100286922,
LOC100287036, LOC100287042, LOC100287792, LOC100287944, LOC100288069, LOC100288181, LOC100288637, LOC100288748, LOC100288778, LOC100288842, LOC100288846, LOC100288911, LOC100289230, LOC100289361, LOC100289495, LOC100289511, LOC100379224, LOC100422737, LOC100499194, LOC100505549, LOC100505666, LOC100505782, LOC100505795, LOC100506023, LOC100506071,
LOC100506083, LOC100506085, LOC100506122, LOC100506136, LOC100506368, LOC100506497, LOC100506713, LOC100506746, LOC100506804, LOC100506844, LOC100506990, LOC100507053, LOC100507140, LOC100507194, LOC100507217, LOC100507250, LOC100507373, LOC100507389, LOC100507462, LOC100507501, LOC100507537, LOC100507557, LOC100507564, LOC100507634, LOC100630918,
LOC100652770, LOC113230, LOC143666, LOC145783, LOC145837, LOC148413, LOC148696, LOC148709, LOC150776, LOC153684, LOC155060, LOC157273, LOC220729, LOC253573, LOC256880, LOC257396, LOC283194, LOC283299, LOC283335, LOC283731, LOC283922, LOC284344, LOC284632, LOC284648, LOC284661,
LOC284865, LOC285074, LOC285484, LOC285847, LOC286059, LOC286190, LOC286359, LOC339803, LOC339807, LOC339874, LOC340017, LOC344967, LOC374443, LOC389033, LOC389247, LOC389765, LOC390705, LOC391322, LOC399715, LOC399815, LOC400548, LOC400927, LOC439994, LOC440028, LOC440173,
LOC440600, LOC440700, LOC440910, LOC441204, LOC441666, LOC494141, LOC554206, LOC606724, LOC613037, LOC642236, LOC642361, LOC642846, LOC643339, LOC643441, LOC643542, LOC643770, LOC643802, LOC644189, LOC644656, LOC644961, LOC645166, LOC645513, LOC646626, LOC646862, LOC646903,
LOC647323, LOC648691, LOC648987, LOC652276, LOC653160, LOC654342, LOC728084, LOC728175, LOC728392, LOC728554, LOC728613, LOC728730, LOC728743, LOC729506, LOC729609, LOC729970, LOC730102, LOC731424, LOC81691, LOC93622, LONP1, LONP2, LONRF1, LONRF3, LOX,
LOXHD1, LOXL3, LOXL4, LPAL2, LPAR1, LPAR2, LPAR4, LPAR5, LPCAT1, LPCAT2, LPCAT3, LPGAT1, LPIN1, LPIN2, LPIN3, LPP, LPP-AS2, LPXN, LRATD2, LRBA, LRCH1, LRCH3, LRCH4, LRFN4, LRIF1,
LRIG1, LRIG2, LRIG3, LRP1, LRP10, LRP11, LRP12, LRP1B, LRP2BP, LRP3, LRP4, LRP5, LRP6, LRPAP1, LRPPRC, LRR1, LRRC1, LRRC14, LRRC14B, LRRC15, LRRC2, LRRC24, LRRC25, LRRC26, LRRC27,
LRRC31, LRRC37A3, LRRC40, LRRC41, LRRC43, LRRC46, LRRC47, LRRC49, LRRC52, LRRC55, LRRC56, LRRC58, LRRC59, LRRC61, LRRC73, LRRC75B, LRRC8A, LRRC8D, LRRCC1, LRRFIP1, LRRFIP2, LRRIQ1, LRRIQ3, LRRIQ4, LRRK2,
LRRN1, LRRTM3, LRSAM1, LRTOMT, LSG1, LSM1, LSM10, LSM11, LSM12, LSM14A, LSM14B, LSM3, LSM4, LSMEM1, LSMEM2, LSR, LSS, LTA4H, LTAP1, LTBP1, LTBP2, LTBP3, LTBR, LTN1, LTO1,
LTV1, LUC7L, LUC7L2, LUC7L3, LURAP1L, LUZP6, LY6E-DT, LY75, LY75-CD302, LYAR, LYL1, LYN, LYNX1, LYPD1, LYPD3, LYPD4, LYPD6, LYPLA1, LYPLA2, LYPLAL1, LYRM1, LYRM4, LYRM7, LYRM9, LYSMD1,
LYSMD2, LYSMD3, LYSMD4, LYST, LYZ, LZTFL1, LZTS2, MAB21L3, MAB21L4, MACC1, MACF1, MACIR, MACO1, MACROD1, MACROD2, MAD1L1, MAD2L1, MAD2L1BP, MADD, MAEA, MAF, MAF1, MAFA, MAFB, MAFF,
MAFG, MAFG-AS1, MAG, MAGED2, MAGEF1, MAGEH1, MAGI1, MAGI2, MAGI2-AS3, MAGI3, MAGOH, MAGOHB, MAGT1, MAIP1, MAK, MAK16, MAL2, MALAT1, MALSU1, MALT1, MAML1, MAML2, MAML3, MAMSTR, MAN1A1,
MAN1A2, MAN1B1, MAN1C1, MAN2A1, MAN2C1, MANBA, MANSC1, MAOA, MAOB, MAP1LC3B, MAP1LC3B2, MAP1S, MAP2, MAP2K1, MAP2K3, MAP2K5, MAP2K7, MAP3K1, MAP3K11, MAP3K12, MAP3K13, MAP3K14, MAP3K15, MAP3K20, MAP3K3,
MAP3K4, MAP3K5, MAP3K7, MAP3K8, MAP3K9, MAP4, MAP4K1, MAP4K3, MAP4K4, MAP4K5, MAP7, MAP9, MAPDA, MAPK1, MAPK10, MAPK13, MAPK14, MAPK1IP1L, MAPK6, MAPK7, MAPK8IP3, MAPK9, MAPKAP1, MAPKAPK2, MAPKAPK5,
MAPKAPK5-AS1, MAPKBP1, MAPRE1, MAPRE3, MAPT, MARCHF10, MARCHF11, MARCHF2, MARCHF3, MARCHF5, MARCHF6, MARCHF7, MARCHF8, MARCHF9, MARCKS, MARCO, MARF1, MARK1, MARK2, MARK3, MARS1, MARVELD2, MARVELD3, MASP1, MASP2,
MAST4, MASTL, MAT1A, MAT2A, MAT2B, MATCAP1, MATCAP2, MATN2, MATN3, MAU2, MAX, MAZ, MB, MB21D2, MBD4, MBD5, MBD6, MBIP, MBL2, MBLAC1, MBLAC2, MBNL1, MBNL2, MBNL3, MBOAT1,
MBOAT2, MBOAT4, MBOAT7, MBP, MBTD1, MBTPS1, MBTPS2, MC1R, MC5R, MCAT, MCC, MCCC1, MCCC2, MCCD1, MCEE, MCHR1, MCIDAS, MCL1, MCM10, MCM2, MCM3, MCM3AP, MCM3AP-AS1, MCM4, MCM6,
MCM7, MCM8, MCMBP, MCOLN1, MCRIP1, MCRIP2, MCRS1, MCTS2, MCUB, MDC1, MDFIC, MDH1, MDH2, MDK, MDM2, MDM4, MDN1, MDP1, ME3, MEA1, MEAF6, MEAK7, MECOM, MECR, MED1,
MED12L, MED13, MED13L, MED14, MED16, MED17, MED18, MED19, MED20, MED21, MED22, MED23, MED24, MED26, MED27, MED28, MED29, MED30, MED4, MED6, MED7, MED8, MEDAG, MEF2A, MEF2B,
MEF2D, MEG8, MEGF10, MEGF8, MEGF9, MEIOB, MEIS1, MEIS2, MELTF-AS1, MEMO1, MEN1, MEP1A, MEPCE, MESP1, MET, METAP1, METAP1D, METAP2, METTL1, METTL13, METTL14, METTL15, METTL17, METTL21A, METTL23,
METTL25, METTL25B, METTL26, METTL27, METTL2A, METTL3, METTL4, METTL8, METTL9, MEX3B, MFAP1, MFAP3, MFAP3L, MFGE8, MFN2, MFSD1, MFSD11, MFSD8, MGA, MGAT1, MGAT2, MGAT4A, MGAT4B, MGAT5B, MGC12916,
MGC16275, MGC2889, MGC72080, MGME1, MGMT, MGP, MGRN1, MGST2, MGST3, MIA2, MIAT, MICAL2, MICAL3, MICALL1, MICALL2, MICOS13, MICU1, MID1, MID1IP1, MID2, MIDEAS, MIDN, MIEF1, MIEF2, MIEN1,
MIER1, MIF, MIF4GD, MIMS1, MIMS2, MIMT1, MINDY1, MINDY2, MINDY3, MINK1, MIOS, MIPEP, MIPOL1, MIR1-1, MIR100, MIR100HG, MIR101-2, MIR1185-1, MIR1204, MIR1226, MIR1238, MIR1244-2, MIR1244-3, MIR1245A, MIR1245B,
MIR1249, MIR1252, MIR1260B, MIR1281, MIR1282, MIR1292, MIR1306, MIR130A, MIR133A2, MIR1471, MIR148A, MIR149, MIR1538, MIR1539, MIR17, MIR17HG, MIR181A1, MIR181A2HG, MIR181B1, MIR181B2, MIR18A, MIR1908, MIR190A, MIR191, MIR1915
